Organism: Homo sapiens
Source: MSigDB 2026.2.Hs, Human Phenotype Ontology

Members (35):
- CACNA1H (calcium voltage-gated channel subunit alpha1 H)
- APC (APC regulator of Wnt signaling pathway)
- SPTBN1 (spectrin beta, non-erythrocytic 1)
- JRK (Jrk helix-turn-helix protein)
- MAPT (microtubule associated protein tau)
- GCLC (glutamate-cysteine ligase catalytic subunit)
- SQSTM1 (sequestosome 1)
- SARDH (sarcosine dehydrogenase)
- VPS13D (vacuolar protein sorting 13 homolog D)
- RFC4 (replication factor C subunit 4)
- TCF12 (transcription factor 12)
- MAP1B (microtubule associated protein 1B)
- GABRB3 (gamma-aminobutyric acid type A receptor subunit beta3)
- PLA2G6 (phospholipase A2 group VI)
- DNAAF4 (dynein axonemal assembly factor 4)
- GABRG2 (gamma-aminobutyric acid type A receptor subunit gamma2)
- CHMP2B (charged multivesicular body protein 2B)
- NIPA2 (NIPA magnesium transporter 2)
- VPS41 (VPS41 subunit of HOPS complex)
- STIM1 (stromal interaction molecule 1)
- GABRA1 (gamma-aminobutyric acid type A receptor subunit alpha1)
- PNKP (polynucleotide kinase 3'-phosphatase)
- NIPA1 (NIPA magnesium transporter 1)
- LRRC7 (leucine rich repeat containing 7)
- VCP (valosin containing protein)
- PSEN1 (presenilin 1)
- GRN (granulin precursor)
- SPTAN1 (spectrin alpha, non-erythrocytic 1)
- INPP4A (inositol polyphosphate-4-phosphatase type I A)
- UBR5 (ubiquitin protein ligase E3 component n-recognin 5)
- TUBG1 (tubulin gamma 1)
- FRMD5 (FERM domain containing 5)
- OPA3 (outer mitochondrial membrane lipid metabolism regulator OPA3)
- TREM2 (triggering receptor expressed on myeloid cells 2)
- TMEM106B (transmembrane protein 106B)

Gene set: HP_DYSLEXIA
Dyslexia. A learning disorder characterized primarily by difficulties in learning to read and spell. Dyslectic children also exhibit a tendency to read words from right to left and to confuse letters such as b and d whose orientation is important for their identification. Children with dyslexia appear to be impaired in phonemic skills (the ability to associate visual symbols with the sounds they represent). [https://orcid.org/0000-0002-0736-9199]
Exact source: HP:0010522
